Organism: Mus musculus
Source: NCI-Nature Pathway Interaction Database, Enrichment Map gene sets
Note: members projected from human orthologs

Genes (97):
Abi1, Actr2, Actr3, Akt1, Arf4, Arpc1b, Arpc2, Arpc3, Arpc4, Arpc5, Atf2, Bad, Baiap2, Bcl2l1, Braf, Brk1, Capn2, Creb1, Cyfip2, Diaph3, Dusp1, Dusp6, Egf, Egfr, Egr1,
Elk1, Eps8, F2rl2, Fos, Gab1, Grb2, Hras, Iqgap1, Jun, Kras, Ksr1, Map2k1, Map2k2, Map2k4, Map2k5, Map3k1, Map3k2, Mapk1, Mapk3, Mapk7, Mapk8, Mapk9, Mapkap1, Mef2c, Mlst8,
Mtor, Mylpf, Nckap1, Nras, Pdpk1, Pebp1, Pik3ca, Pik3cb, Pik3r1, Pld1, Pld2, Ppp2ca, Ppp2r1a, Ppp2r2a, Ppp5c, Prkca, Prkcd, Prkcz, Rab5a, Rac1, Raf1, Rala, Ralgds, Rictor, Rin1,
Rps6ka3, Rps6ka4, Rps6ka5, Sfn, Sh2d2a, Slc9a1, Smad1, Sos1, Src, Srf, Stat1, Stat3, Usp6nl, Vav2, Wasf2, Wasl, Ywhab, Ywhae, Ywhag, Ywhah, Ywhaz, Zfp36

Pathway: ErbB1 downstream signaling
